Organism: Rattus norvegicus
Source: Gene Ontology annotations
Aspect: molecular function
Evidence codes: IBA biological aspect of ancestor; IEA electronic annotation; ISO sequence orthology

Genes annotated directly (5):
- Itga1 (integrin subunit alpha 1): enables, IEA; ISO
- Itga10 (integrin subunit alpha 10): enables, IEA; ISO
- Itga11 (integrin subunit alpha 11): enables, ISO
- Itga2 (integrin subunit alpha 2): enables, IEA; ISO
- Itgb1 (integrin subunit beta 1): enables, IBA; ISO

GO term: collagen binding involved in cell-matrix adhesion
Any collagen binding that occurs as part of cell-matrix adhesion.
Identifier: GO:0098639
Parent terms: is a collagen binding; is a cell-matrix adhesion mediator activity
